Compounds and their targets, DrugCentral
Organism: Plasmodium malariae

proguanil: Bifunctional dihydrofolate reductase-thymidylate synthase (Q0IJY2; enzyme)
